Organism: Homo sapiens
Source: miEAA, NPInter mature

microRNAs (30):
hsa-miR-105-3p hsa-miR-1243 hsa-miR-149-3p hsa-miR-1912-3p hsa-miR-1914-3p hsa-miR-193b-3p hsa-miR-203a-3p hsa-miR-21-3p hsa-miR-2115-3p hsa-miR-2355-5p hsa-miR-23a-3p hsa-miR-23b-3p hsa-miR-298 hsa-miR-3128 hsa-miR-3154 hsa-miR-3170 hsa-miR-3179 hsa-miR-338-3p hsa-miR-380-3p hsa-miR-4271 hsa-miR-491-3p hsa-miR-493-3p hsa-miR-523-3p hsa-miR-548e-3p hsa-miR-574-3p
hsa-miR-608 hsa-miR-612 hsa-miR-660-5p hsa-miR-671-3p hsa-miR-92a-2-5p

microRNA set: MTM1
